# MP:0004686 decreased length of long bones

Organism: Mus musculus
Source: Enrichr library MGI Mammalian Phenotype 2017
Set type: genes associated with a phenotype

Genes (82):
- Acan (aggrecan)
- Acp5 (acid phosphatase 5, tartrate resistant)
- Arsb (arylsulfatase B)
- Bbx (bobby sox HMG box containing)
- Cdkn1c (cyclin dependent kinase inhibitor 1C)
- Chst11 (carbohydrate sulfotransferase 11)
- Cilk1 (ciliogenesis associated kinase 1)
- Col11a1 (collagen, type XI, alpha 1)
- Col1a1 (collagen, type I, alpha 1)
- Col27a1 (collagen, type XXVII, alpha 1)
- Col2a1 (collagen, type II, alpha 1)
- Creb3l2 (cAMP responsive element binding protein 3-like 2)
- Crtap (cartilage associated protein)
- Csf1 (colony stimulating factor 1 (macrophage))
- Csf1r (colony stimulating factor 1 receptor)
- Ddr2 (discoidin domain receptor family, member 2)
- Egr2 (early growth response 2)
- Esr1 (estrogen receptor 1 (alpha))
- Evc (EvC ciliary complex subunit 1)
- Fbn1 (fibrillin 1)
- Fgfr3 (fibroblast growth factor receptor 3)
- Fgfrl1 (fibroblast growth factor receptor-like 1)
- Fig4 (FIG4 phosphoinositide 5-phosphatase)
- Flnb (filamin, beta)
- Fos (Fos proto-oncogene, AP-1 transcription factor subunit)
- Gdf5 (growth differentiation factor 5)
- Ghr (growth hormone receptor)
- Gusb (glucuronidase, beta)
- Hapln1 (hyaluronan and proteoglycan link protein 1)
- Hsd17b7 (hydroxysteroid (17-beta) dehydrogenase 7)
- Hspg2 (perlecan (heparan sulfate proteoglycan 2))
- Ifitm5 (interferon induced transmembrane protein 5)
- Ift172 (intraflagellar transport 172)
- Ift80 (intraflagellar transport 80)
- Ihh (Indian hedgehog)
- Irf6 (interferon regulatory factor 6)
- Itgb1bp1 (integrin beta 1 binding protein 1)
- Kdm6b (KDM1 lysine (K)-specific demethylase 6B)
- Lep (leptin)
- Ltbp3 (latent transforming growth factor beta binding protein 3)
- Mir140 (microRNA 140)
- Mitf (melanogenesis associated transcription factor)
- Mks1 (MKS transition zone complex subunit 1)
- Mmp14 (matrix metallopeptidase 14 (membrane-inserted))
- Mmp2 (matrix metallopeptidase 2)
- Mmp9 (matrix metallopeptidase 9)
- Nabp2 (nucleic acid binding protein 2)
- Nipbl (NIPBL cohesin loading factor)
- Nppc (natriuretic peptide type C)
- Npr2 (natriuretic peptide receptor 2)
- Nsun2 (NOL1/NOP2/Sun domain family member 2)
- P3h1 (prolyl 3-hydroxylase 1)
- Papss2 (3'-phosphoadenosine 5'-phosphosulfate synthase 2)
- Phex (phosphate regulating endopeptidase homolog, X-linked)
- Pkdcc (protein kinase domain containing, cytoplasmic)
- Prickle1 (prickle planar cell polarity protein 1)
- Pth1r (parathyroid hormone 1 receptor)
- Pthlh (parathyroid hormone-like peptide)
- Pth (parathyroid hormone)
- Ror2 (receptor tyrosine kinase-like orphan receptor 2)
- Rpl38 (ribosomal protein L38)
- Rps6ka3 (ribosomal protein S6 kinase A3)
- Runx2 (runt related transcription factor 2)
- Runx3 (runt related transcription factor 3)
- Sfrp2 (secreted frizzled-related protein 2)
- Sh3pxd2b (SH3 and PX domains 2B)
- Sik3 (SIK family kinase 3)
- Slc26a2 (solute carrier family 26 (sulfate transporter), member 2)
- Slc35d1 (solute carrier family 35 (UDP-glucuronic acid/UDP-N-acetylgalactosamine dual transporter), member D1)
- Slc38a10 (solute carrier family 38, member 10)
- Slc39a14 (solute carrier family 39 (zinc transporter), member 14)
- Slc4a4 (solute carrier family 4 (anion exchanger), member 4)
- Slc6a3 (solute carrier family 6 (neurotransmitter transporter, dopamine), member 3)
- Smpd3 (sphingomyelin phosphodiesterase 3, neutral)
- Src (src proto-oncogene, non-receptor tyrosine kinase)
- Sumf1 (sulfatase modifying factor 1)
- Thra (thyroid hormone receptor alpha)
- Tnfsf11 (tumor necrosis factor (ligand) superfamily, member 11)
- Traf6 (TNF receptor-associated factor 6)
- Trps1 (transcriptional repressor GATA binding 1)
- Wnt9a (WNT family member 9A)
- Zeb1 (zinc finger E-box binding homeobox 1)
